Organism: Homo sapiens
Source: Human Protein Atlas

Genes (209):
A2M, ABLIM3, ADAMTS18, ADCY4, ADGRF5, ADGRG1, ADGRL4, AGMO, ANO2, ARAP3, ARHGEF15, ARL15, ASAP1, AVPR2, BAALC, BCL6B, BMP6, BMPR2, BTNL9, CA4, CA8, CALM1, CAPN11, CARD10, CBFA2T3,
CCDC178, CCDC85A, CCM2L, CD36, CDC37, CDC42BPA, CDH13, CDH5, CDK17, CEACAM1, CHN1, CLDN5, CLEC14A, CMTM8, COL15A1, CPD, CPNE8, CRIP2, CTBP2, CTNNBIP1, CTTNBP2NL, CYYR1, DACH1, DIPK2B, DOCK6,
DYSF, ECSCR, EFNB2, EGFL7, ELK3, ELMO1, EMCN, EMP2, ENG, EPAS1, EPB41L4A, EPHA3, ERG, ESAM, ETS1, EXOC3L1, EXOC3L2, FAM167B, FAM241A, FGD5, FLI1, FLNB, FLT1, FMNL3, FNBP1L,
FRMD3, GARRE1, GFOD2, GIMAP4, GIPC2, GIPC3, GIT1, GNAZ, GPR160, HDGFL3, HIP1R, HSPA12B, ICAM2, IL3RA, INPP1, ITGA1, ITGA6, JAG2, JCAD, KALRN, KANK3, KIAA1217, KL, KLHL5, LBR,
LDB2, LHX6, LIMS2, LMO2, LPCAT2, LRCH1, LRRC8C, MAGI1, MANSC1, MCF2L, MCTP1, MECOM, MEOX1, MFSD6, MMRN2, MYCT1, MYO10, MYO5C, MYO6, NEDD4, NEURL1B, NLK, NOL4L, NOSTRIN, NOTCH4,
NOVA2, NPDC1, NRARP, NRN1, NRP1, NTN4, PARM1, PCDH12, PCDH17, PDE2A, PDGFB, PECAM1, PIK3C2A, PITPNC1, PKD1L1, PKN3, PKP4, PLCG2, PLEKHG1, PLVAP, PPP1R13B, PREX2, PRKCH, PTPN12, PTPRB,
RAB3C, RAPGEF3, RAPGEF5, RASAL2, RASGRF2, RASGRP3, RASIP1, RB1, RBP7, RGS6, RIPOR1, ROBO4, S1PR1, SCARF1, SEC14L1, SEMA3F, SH2D3C, SH3BGRL2, SHANK3, SHE, SHROOM4, SLC12A2, SMAGP, SPAAR, SPTLC2,
ST6GALNAC3, SV2B, SWAP70, TANC1, TAOK2, TBC1D30, TCF15, TCF4, TEK, TESC, THSD1, THSD7A, TIE1, TINAGL1, TLL1, TM4SF18, TMC7, TMEM47, TNFRSF10A, TRIB2, TSPAN12, TSPAN13, TSPAN7, TSPAN9, TTLL10,
USHBP1, UTRN, VAMP5, VASP, VIP, VWF, WWC3, YES1, ZNF366

Gene class: Adipose visceral - Endothelial cells (cell type enriched in tissue)
